antigen processing and presentation of endogenous peptide antigen via MHC class I via ER pathway, TAP-independent
Homo sapiens, Gene Ontology annotations

The process in which an antigen-presenting cell expresses a peptide antigen of endogenous origin on its cell surface in association with an MHC class I protein complex following intracellular transport via a TAP-independent ER pathway. The peptide is typically a fragment of a larger endogenous protein which has been degraded within the cell and becomes associated with the MHC class I molecule in the ER following transport from the cytosol via a TAP-independent pathway. Class I here refers to classical class I molecules.

Identifier: GO:0002486
Synonyms: endogenous peptide antigen processing and presentation via MHC class I via ER pathway, TAP-independent; TAP-independent antigen processing and presentation of endogenous peptide antigen via MHC class I via ER pathway; TAP-independent endogenous peptide antigen processing and presentation via MHC class I via ER pathway
Parent terms: is a antigen processing and presentation of endogenous peptide antigen via MHC class I via ER pathway
Aspect: biological process
Evidence codes: IBA biological aspect of ancestor; IDA direct assay

Genes annotated directly (3):
- HLA-A (major histocompatibility complex, class I, A): involved in, IDA PMID:22031944; IBA
- HLA-B (major histocompatibility complex, class I, B): involved in, IDA PMID:22031944; IBA
- HLA-C (major histocompatibility complex, class I, C): involved in, IDA PMID:22031944; IBA

Genes annotated directly: involved in, IBA (11):
- AZGP1 (alpha-2-glycoprotein 1, zinc-binding)
- HLA-E (major histocompatibility complex, class I, E)
- HLA-F (major histocompatibility complex, class I, F)
- HLA-G (major histocompatibility complex, class I, G)
- HLA-H (major histocompatibility complex, class I, H (pseudogene))
- RAET1E (retinoic acid early transcript 1E)
- RAET1G (retinoic acid early transcript 1G)
- RAET1L (retinoic acid early transcript 1L)
- ULBP1 (UL16 binding protein 1)
- ULBP2 (UL16 binding protein 2)
- ULBP3 (UL16 binding protein 3)
